glutaryl-CoA dehydrogenase activity
Pseudomonas aeruginosa PAO1, Gene Ontology annotations

Catalysis of the reaction: glutaryl-CoA + 2 H+ + oxidized [electron-transfer flavoprotein] = (2E)-butenoyl-CoA + CO2 + reduced [electron-transfer flavoprotein].

Identifier: GO:0004361
Parent terms: is a acyl-CoA dehydrogenase activity
Aspect: molecular function
Evidence codes: IBA biological aspect of ancestor; IEA electronic annotation

Genes annotated directly (1):
- gcdH (glutaryl-CoA dehydrogenase): enables, IEA; IBA
